Organism: Saccharomyces cerevisiae S288C
Source: Alliance of Genome Resources disease annotations
Evidence codes: IEA electronic annotation; ISS sequence or structural similarity

Associated genes (15):
- RIM11 (serine/threonine protein kinase RIM11): implicated via orthology, IEA based on GSK3B (Hsa)
- INM2 (inositol monophosphate 1-phosphatase INM2): implicated via orthology, IEA based on IMPA2 (Hsa)
- FOL2 (GTP cyclohydrolase I): implicated via orthology, IEA based on GCH1 (Hsa)
- CIT2 (citrate (Si)-synthase CIT2): marker via orthology, IEA based on Cs (Rno)
- MIP1 (DNA-directed DNA polymerase gamma MIP1): implicated via orthology, IEA based on Polg (Mmu)
- ALG9 (dolichyl-P-Man:Man(6)GlcNAc(2)-PP-dolichol alpha-1,2-mannosyltransferase): implicated, ISS based on ALG9 (Hsa) PMID:12030331
- NTO1 (Nto1p): implicated via orthology, IEA based on BRD1 (Hsa)
- SCH9 (serine/threonine protein kinase SCH9): implicated via orthology, IEA based on AKT1 (Hsa)
- INM1 (inositol monophosphate 1-phosphatase INM1): implicated via orthology, IEA based on IMPA2 (Hsa)
- MPS1 (serine/threonine/tyrosine protein kinase MPS1): implicated, ISS based on GRK3 (Hsa) PMID:28542158
- CIT1 (citrate (Si)-synthase CIT1): marker via orthology, IEA based on Cs (Rno)
- MRK1 (putative serine/threonine protein kinase MRK1): implicated via orthology, IEA based on GSK3B (Hsa)
- CIT3 (citrate (Si)-synthase CIT3): marker via orthology, IEA based on Cs (Rno)
- SAS3 (histone acetyltransferase): implicated via orthology, IEA based on KAT6B (Hsa)
- CDC42 (Rho family GTPase CDC42): marker via orthology, IEA based on CDC42 (Hsa)

Disease: bipolar disorder
A mood disorder that involves alternating periods of mania and depression.
Identifier: DOID:3312
Synonyms: bipolar affective disorder; bipolar affective psychoses; bipolar affective psychosis; bipolar and related disorders; bipolar depression; bipolar disorder manic phase
Parent terms: is a mood disorder
